Organism: Danio rerio
Source: Gene Ontology annotations
Aspect: biological process
Evidence codes: IEA electronic annotation; ISS sequence or structural similarity

Genes annotated directly (1):
- micu1 (mitochondrial calcium uptake 1): involved in, ISS; IEA

GO term: positive regulation of cristae formation
Any process that activates or increases the frequency, rate or extent of cristae formation.
Identifier: GO:1903852
Synonyms: up regulation of cristae formation; up-regulation of cristae formation; upregulation of cristae formation
Parent terms: is a positive regulation of organelle organization; is a regulation of cristae formation
Regulates: positively regulates cristae formation
